Organism: Caenorhabditis elegans
Source: TFLink, small- and large-scale evidence

Targets (1646):
mrpl-35, cdk-11.2, mdt-22, cars-1, athp-1, rpl-9, coel-1, crh-1, eif-6, rpl-28, tmc-2, dpy-27, rme-1, pif-1, rplp-2.2, pifk-1B, ccdc-47, vha-1, pole-1, rpn-1, hint-3, rpb-3, tmed-10, uggt-2, aak-2,
gid-8, agt-2, twk-13, stn-1, tmd-2, vps-50, lact-9, atg-3, dbt-1, ymel-1, epg-5, ddp-1, idhb-1, atg-9, inf-1, nmgp-1, lbp-2, npp-14, mrpl-36, cye-1, snr-3, hda-6, seip-1, lec-5, rnf-121,
aipl-1, lsy-13, wapl-1, sbt-1, trpp-10, pph-4.1, rpl-11.1, cox-4, immp-1, spn-4, unc-26, ubc-7, let-721, mics-1, npp-3, farl-11, atg-13, pfd-6, lec-1, tbc-11, vhp-1, rpl-29, fbxa-137, hsp-110, aip-1,
snpc-3.4, skn-1, ekl-5, fbxa-50, mmcm-1, spr-2, hmgs-1, srpa-68, pcaf-1, fau-1, rsa-1, cest-17, pqn-21, tag-340, rsp-1, hrg-6, ddx-19, pho-11, krr-1, mig-5, snu-66, mppb-1, clec-57, ears-2, hrg-2,
san-1, rsp-3, vha-16, mes-2, rae-1, sas-5, mom-1, abts-1, vpr-1, pde-2, cogc-8, daf-15, ethe-1, stt-3, mrck-1, syx-5, maa-1, rpb-7, emb-5, ceh-38, air-1, pqn-48, let-630, ost-1, lrk-1,
gei-8, nep-26, mce-1, ima-1, rps-21, rop-1, mma-1, cdkr-3, unc-11, nhr-40, rps-9, nol-58, dpy-23, suds-3, sam-4, acs-19, hinf-1, ntl-2.1, ikb-1, sgt-1, kbp-1, gld-3, chat-1, ttr-41, ribo-1,
hpo-18, smg-8, pinn-1, npp-9, crn-7, zyg-1, pkc-3, mel-26, cct-8, snx-1, snf-6, cap-2, rsu-1, nhr-112, rpb-5, unc-33, ima-2, npp-13, dhhc-1, rps-14, rbr-2, rpsa-1, mrps-28, mcm-10, ugt-13,
rpl-11.2, pqn-20, ubc-25, daf-1, rbg-1, nhr-142, ahsa-1, rpl-3, tars-1, elb-1, dnc-1, nuo-1, lit-1, abcf-1, arid-1, rbm-3.1, arf-5, mif-1, clec-126, top-2, str-12, pas-6, rnh-2, icd-2, trap-4,
abtm-1, crld-1, hcp-4, mrpl-37, asg-2, nhr-131, mrps-35, lntl-1, uri-1, tgn-38, nspe-8, kin-10, lin-14, srd-35, mtcu-2, his-2, npp-7, ucr-1, chd-7, gmn-1, zwl-1, oac-54, sftb-1, dnj-14, ttr-47,
jmjd-4, tag-52, clu-1, rom-5, pri-2, snx-13, ccar-1, emr-1, emb-8, npp-10, nhr-237, cox-16, orc-3, qars-1, npp-22, mrps-7, trap-1, rpl-22, rbm-5, ceh-39, atad-3, pdhb-1, tag-280, lbp-3, nurf-1,
vps-35, ceh-93, tfg-1, ttx-7, utp-20, chst-1, cdt-1, iscu-1, hxk-3, thoc-7, knl-3, par-5, lir-3, haf-7, tin-9.1, ugt-18, jkk-1, hrpa-1, tag-281, chaf-2, pigx-1, zip-9, snt-2, mask-1, tbcd-1,
cyp-13A5, eor-2, his-4, mdt-1.2, cyk-3, pash-1, hsr-9, lin-38, panl-3, xrep-4, pas-4, rps-19, tax-6, vha-15, tomm-20, lsy-2, rpl-41.2, ugt-50, rps-12, gfi-3, dnj-9, chd-1, cdk-9, atg-16.2, tmed-1,
dyf-2, sucl-1, dlc-1, ccch-3, ehbp-1, cct-6, crn-1, pals-22, rec-1, scd-1, ssu-2, nhr-34, sdc-1, ifet-1, mboa-7, atx-2, dpff-1, mrpl-15, gly-7, gst-27, cyk-4, gpc-2, aps-2, ari-1.1, rheb-1,
tag-65, mop-25.1, dld-1, dot-1.1, arf-6, ubc-18, col-157, patr-1, ints-11, pqn-68, mdt-6, set-4, dhs-9, his-48, rpl-37A, hrg-7, ego-2, rpl-13, ztf-9, cox-5B, trm-1, spo-11, tag-123, epg-7, nhr-19,
htz-1, atfs-1, pfd-1, tsp-16, pde-12, knl-2, mafr-1, coh-1, sco-1, gpb-2, rpt-6, rab-7, sdc-2, cchl-1, mob-3, klp-7, rfc-4, gmps-1, efa-6, mrpl-28, rgs-5, uba-5, arp-1, clsp-1, sym-3,
pro-3, acer-1, lin-10, eef-1A.1, eif-2gamma, nos-3, nhr-79, ins-39, mnk, cyp-33C6, fkb-2, inx-13, ubq-2, rpa-2, fipr-21, rpl-23, nhr-87, rps-15, nhr-85, rpl-6, hrg-1, dhs-8, calu-1, snap-1, tlf-1,
exos-2, rpb-4, cyl-1, dhhc-14, mdf-1, rde-2, bmy-1, swsn-4, uaf-2, wts-1, syf-2, nars-1, cids-1, emb-1, gbf-1, pas-3, lnp-1, bud-31, hpr-17, sfxn-1.5, pas-1, prmt-1, plp-1, serp-1.1, ptr-24,
clec-87, mcm-3, kpc-1, pdp-1, tyr-3, cysl-3, nol-10, bath-38, arx-6, sup-17, copa-1, rbg-2, cyn-4, cebp-2, cof-2, nas-10, clik-1, ced-7, simr-1, fipr-17, teg-1, nhr-206, islo-1, mif-4, ucr-2.2,
rab-8, col-38, ugt-19, scc-2, sor-3, ints-2, ras-2, cup-2, tbc-1, chk-1, prx-19, rskn-2, ccnk-1, gpa-9, arp-11, col-71, rpl-4, ostb-1, ddx-17, nifk-1, ptl-1, rde-12, cyp-29A4, pat-3, rpc-1,
wht-7, vps-4, cest-26, unc-18, lido-7, znf-598, aps-1, mak-2, taf-11.1, cpna-3, nhr-32, Y74C10AM.1, sorf-1, ugt-48, mca-3, spcs-2, disl-2, pyr-1, bath-36, mans-3, vwa-8, chmp-7, unc-45, rab-19, anmt-3,
pafo-1, pdi-6, tag-243, rps-17, smr-1, egl-4, sep-1, cey-1, copg-1, kin-1, ddx-15, uggt-1, nsf-1, oaz-1, fbxa-60, icln-1, dnj-12, eif-2Bgamma, wip-1, mdt-18, slrp-1, dnj-13, nhr-56, rfc-1, zip-12,
ztf-7, fmo-5, rfl-1, ubc-12, spat-3, mlc-1, nfx-1, saeg-2, rpn-12, fld-1, mab-20, sir-2.2, rpy-1, mrps-17, nhr-15, gfi-2, stip-1, hlh-1, lea-1, ipla-2, lin-49, acl-6, dao-5, dhs-6, nol-56,
sir-2.1, nduf-6, cyc-1, ept-1, ubql-1, ogdh-2, ncs-2, trr-1, mrpl-17, acs-16, ppfr-1, dcaf-1, sma-9, rcor-1, hst-2, sax-2, smc-4, smu-1, gbh-2, lsm-1, nhr-58, rab-11.1, rha-1, cpt-2, itsn-1,
cey-4, spds-1, pbs-1, srw-85, vha-8, egl-30, cpz-1, aman-2, eef-2, daf-10, ift-43, fkb-7, lis-1, zip-1, egl-21, madf-11, rde-8, tag-342, nhr-255, natc-1, trpp-9, hyls-1, fbxa-37, riok-3, mrp-2,
cpi-2, ubxn-3, atn-1, lim-8, rpn-6.1, nhr-68, rga-1, strm-1, sav-1, cyn-5, tag-294, agl-1, rbc-2, nog-1, clec-53, atf-6, lin-15B, paqr-2, frpr-14, rps-15A, ulp-2, tbb-2, zipt-1, cul-3, stau-1,
ced-5, ufc-1, erd-2.2, swsn-1, cebp-1, set-26, eel-1, unc-94, ify-1, sre-23, cdl-1, ttc-36, ctf-4, gly-13, sek-3, rps-27A, ret-1, algn-5, mans-1, ztf-17, slc-36.4, rbmx-2, rpn-7, ntl-4, pghm-1,
abts-3, ccf-1, cct-5, srlf-36, hrpu-1, pdr-1, act-5, swsn-6, vps-60, cbp-1, nrde-2, rpl-32, riok-1, skr-1, cic-1, mdh-2, egl-44, hecd-1, ubc-9, mpz-1, gst-43, rpl-12, sec-16A.1, rnt-1, pho-9,
scc-1, imp-3, mex-1, ddo-2, alh-9, ldh-1, git-1, pes-9, test-1, czw-1, ivd-1, cdk-2, srr-10, paf-2, rbg-3, fipp-1, rhy-1, rpl-10L, sel-12, rpl-23A.2, egl-9, fbxa-83, tsp-21, moe-3, fkb-6,
cku-80, knl-1, rpb-11, tnt-2, fbxb-58, apb-1, soc-1, copz-1, ssup-72, nhr-132, anc-1, scyl-1, ekl-4, rnf-1, fcd-2, aps-3, rpt-1, cnx-1, imb-2, dhs-21, pqn-80, bca-2, rsp-6, gst-5, abhd-5.2,
ndc-80, snpc-4, ncbp-1, npp-19, plin-1, thoc-5, sdha-1, sec-22, mbk-2, vps-45, cdr-4, nhl-2, moag-4, rsp-2, spas-1, irg-2, lpd-6, cyp-33C7, mcm-4, plrg-1, rbm-7, rskn-1, ippk-1, urm-1, cmk-1,
clh-5, lin-25, nep-25, pid-3, srh-269, sqv-6, eif-3.C, rsl-24D1, srw-7, twk-10, nduf-9, mvb-12, erp-44.1, rmh-2, fib-1, sre-1, immt-1, mekk-3, upb-1, sar-1, cdk-7, frg-1, abhd-12, rpn-2, vbh-1,
zipt-11, ags-3, tipn-1, mrg-1, atg-18, gyg-1, swp-1, pfd-3, dnj-16, fbxa-79, baf-1, set-21, atp-1, cdc-6, sgn-1, haf-3, ife-2, dhc-1, rpb-12, smc-5, ints-9, taf-10, myrf-1, rpn-3, tkt-1,
isp-1, nola-3, mrpl-12, txt-5, mtx-1, unc-14, hmg-1.1, ncs-5, cogc-2, taf-11.3, ska-1, dur135, dvc-1, phf-34, gly-12, rps-11, cpf-1, dscc-1, sft-4, cyn-8, cdk-1, cdk-8, spg-7, sta-1, clec-115,
dhrs-4, jnk-1, ifbp-1, ztf-3, ska-3, twk-5, acdh-9, rabx-5, nhr-190, chch-3, sec-24.1, arrd-19, rps-27, pch-2, zig-7, rsp-7, col-117, mpz-3, fkh-7, lam-1, rgr-1, nduf-2.2, nspc-17, pik-1, dohh-1,
dnj-19, dhs-25, wve-1, gst-7, FKBP-2, unc-76, ubc-3, unc-85, unc-112, zipt-7.1, cacn-1, tsn-1, rpl-7, ceclc-5, hrpu-2, fbp-1, adm-2, rad-51, eif-2Bbeta, pas-7, lpd-3, prp-19, aptf-2, hlb-1, rpl-26,
sec-61.G, zip-4, gob-1, rsp-5, larp-5, erfa-3, ugtp-1, gen-1, gpcp-1, zip-2, ile-1, oga-1, ekl-1, nhr-3, rpl-36A, rpl-36, xdh-1, idhg-2, vdac-1, ilkp-1, usp-3, xnd-1, ppfr-2, cyb-1, xpo-3,
pisy-1, prp-8, lmd-2, smg-2, trm-2A, jmjd-1.2, perm-3, pqn-87, evl-14, hcp-3, mix-1, nhl-3, sec-16A.2, alh-1, tctn-1, nhr-47, ife-4, timm-17B.1, mcm-2, nhr-182, gap-3, cids-2, hex-3, pix-1, gmeb-2,
ints-1, rde-10, mel-46, pkg-2, sph-1, spdl-1, aars-1, ttll-4, clpp-1, txdc-9, rbm-25, plpp-1.2, ile-2, dna-2, tag-353, paa-1, trap-2, sri-5, npp-1, rps-8, hrpf-1, spe-48, nhx-5, C51G7.1, fbxb-72,
zipt-9, col-42, ivns-1, pfs-2, rps-3, supr-1, atm-1, cup-14, cnk-1, ire-1, usp-46, cpf-2, tmbi-4, phb-2, pmp-3, npp-15, fars-1, nra-2, malt-1, fmo-2, rpb-6, cyn-7, atg9, ced-9, ima-3,
nfya-1, spat-2, ubxn-2, dpy-22, dyf-3, mcm-7, acly-1, fust-1, mrps-21, pqn-27, btbd-10, dnj-28, ttc-4, kbp-3, mei-1, gpx-5, mau-2, fubl-3, pbs-7, apt-9, zyg-11, rpl-38, drap-1, kvs-3, umps-1,
daf-31, fum-1, gpa-1, npp-6, sms-2, vha-12, gss-1, amt-4, kin-32, ptp-3, allo-1, rgs-1, sma-2, cgh-1, cpz-2, cest-24, nxt-1, rfp-1, cyp-33C8, misc-1, bath-42, rpt-2, ugt-24, ltd-1, got-2.2,
msh-5, hpo-9, col-2, prpf-4, eif-2beta, csb-1, mdt-26, npp-8, unc-27, rpt-4, srh-89, ceh-100, sgcb-1, scc-3, mrpl-49, ttr-6, vps-33.2, phip-1, mans-4, eif-3.B, din-1, vamp-8, sec-15, lsy-12, bca-1,
vha-14, dur-1, gpd-2, lex-1, srh-2, rpl-17, nhr-238, nadk-2, rpl-18, mig-22, fbxa-63, his-1, rsr-2, iff-2, csq-1, zfp-3, sax-7, atf-4, smp-1, maph-1.1, nhr-66, pbs-6, gsto-1, rpb-10, trap-3,
nucb-1, tost-1, polh-1, rpl-7A, col-8, rpia-1, orc-5, lgg-3, cogc-6, kat-1, dnj-22, pab-1, fbxa-76, dad-1, pola-1, sym-4, mtch-1, ufd-3, act-2, mtss-1, cfim-1, hil-3, fat-3, erh-1, ftn-1,
tub-2, slc-25A42, ruvb-2, fbxa-90, nhr-154, mrpl-9, brc-1, cogc-3, pdzd-8, znf-207, piit-1, obr-4, pes-5, rsr-1, rsp-8, rbx-2, nhr-21, glit-1, pgp-4, sup-37, imp-2, lev-9, lec-12, pus-1, reps-1,
mrpl-23, ttr-23, SRP54, aco-2, smgl-1, sas-4, rars-1, vps-33.1, eas-1, rme-8, snb-1, hpo-2, sftd-3, tatn-1, tank-1, ift-81, col-72, ccz-1, coa-4, rps-5, hrg-4, spp-15, hmg-11, ergi-3, adr-1,
atgp-1, bre-4, pqn-70, psf-1, tbx-2, cyn-3, cyp-33C4, sel-9, nsun-1, rpn-9, sld-2, atp-2, folt-1, coa-3, spc-1, par-2, rtfo-1, tag-30, cpsf-1, spp-22, vps-37, eif-3.D, rpl-31, smcl-1, snpc-1.1,
pat-10, sws-1, spt-16, mcrs-1, rpl-21, rps-25, sax-1, tlp-1, ntl-11, hsp-1, lin-13, nhr-64, cyp-14A1, sel-10, lin-23, gld-2, pfn-3, mrpl-40, unc-69, unc-15, cash-1, fzy-1, nex-1, set-30, larp-1,
cdc-14, rps-6, emre-1, fnta-1, dhs-30, npr-23, ppm-1.A, dnsn-1, sys-1, ran-4, pqn-51, rab-3, fbxc-58, ppm-2, ets-6, iff-1, nhr-28, tns-1, mif-3, usp-48, rplp-0, dhhc-10, ucr-2.1, hrpk-1, grp-1,
nefr-1, mrp-3, sars-1, rpl-18A, acy-1, pie-1, epg-6, rpn-13, attf-2, daf-16, nhr-202, rpl-5, lig-4, sca-1, cdgs-1, tig-2, uev-1, vpat-1, dnj-11, ostf-4, hmg-4, aagr-3, gmeb-1, mev-1, asd-2,
pqn-39, syp-3, spk-1, tbc-14, kbp-4, attf-3, hgap-1, gdh-1, hmp-1, vig-1, nbet-1, nhr-59, bag-1, nxf-1, let-607, acy-3, tsp-12, spr-1, imb-1, sop-2, ttb-1, cytb-5.1, snpn-1, unc-119, nprt-1,
exos-8, unc-120, fbxc-19, mrpl-39, bra-1, pgk-1, hel-1, dgat-2, serp-1.2, taf-12, inx-12, lin-54, eif-3.I, cel-1, rde-3, hut-1, spe-39, ran-3, pld-1, rbd-1, mrpl-55, puf-12, cua-1, rad-23, taf-3,
sti-1, kle-2, mut-15, taf-6.2, peb-1, lron-10, miz-1, ent-6, anmt-2, gta-1, tasp-1, his-3, natb-1, syp-2, lin-53, pcn-1, ugt-20, elo-6, smu-2, act-3, cJTB-like, kin-3, fkb-1, stc-1, pbs-4,
rps-28, rps-20, rme-6, ragc-1, swsn-3, rbx-1, dnj-29, gst-33, rpl-14, fbxa-153, hxk-2, unc-40, glr-6, idha-1, romo-1, cyc-2.1, cpg-8, acin-1, phb-1, ocrl-1, lec-4, asic-2, klp-18, pak-2, klp-11,
algn-13, eif-3.E, rps-13, rpl-35A, eef-1B.2, gst-42, scpl-3, srh-16, aly-2, rog-1, cept-2, cal-1, pabp-2, dcn-1, sur-2, snu-23, unc-54, eef-1B.1, abcf-3, rack-1, rbm-12, cpg-9, abhd-11.2, ttc-7, pms-2,
adt-2, lin-36, cyp-25A4, nape-1, cdr-2, asb-2, hrpf-2, pbs-3, glrx-10, sdhd-1, nrde-4, tres-1, rpn-5, mek-5, ttr-36, sfxn-1.2, W01C8.5, efl-1, nmt-1, coa-5, gsp-2, bcat-1, met-1, ufd-2, ncs-4,
adah-1, nhr-256, aakg-5, rbc-1, snr-1, spd-5, suco-1, glo-4, smo-1, sop-3, ran-5, ppk-1, msra-1, rund-1, cap-1, lsm-7, pgp-14, rab-18, gstk-2, ugt-26, tag-196, nfi-1, ncl-1, nhr-119, ipla-6,
popl-7, jun-1, lin-7, snr-6, hlh-30, tag-124, rpl-35, ogt-1, did-2, mpz-5, snr-2, figl-1, edc-4, gei-6, rpoa-12, tiar-1, kin-4, fbxb-85, vha-13, hcp-6, cri-3, ppm-1.H, molo-1, dnj-25, hpo-29,
ugt-61, fubl-1, ajm-1, lin-40, drr-2, ampd-1, bir-1, ttn-1, unc-36, metl-1, sqv-3, atp-5, ztf-27, bli-6, gpi-1, car-1, pvf-1, sdz-1, apm-3, lpd-9, ctsa-4.2, vps-28, syd-2, scav-3, hcp-1,
memb-1, F45E12.5, nhr-50, tin-13, mec-6, npp-2, txt-14, cec-5, spp-10, gtsf-1, toca-1, rps-29, rad-54.L2, pdhk-2, lin-45, oac-7, aqp-9, num-1, wdr-23, nduf-7, flap-1, ech-4, cnb-1, act-4, gcn-2,
unc-80, nhr-135, hil-7, gex-3, psf-2, cyn-10, hxk-1, tre-1, hsp-43, kel-1, dpy-30, ife-3, sqrd-1, chup-1, ubxn-1, ubh-4, mrpl-45, rpl-30, aldo-1, gcc-1, dpl-1, cccp-1, cnep-1, gpr-2, aakg-4,
smc-6, enpl-1, tin-44, ran-1, rpl-34, try-5, szy-20, sly-1, kcc-2, nstp-10, rpl-39, exoc-8, isw-1, rps-7, isy-1, jtr-1, gtbp-1, vha-10, sqd-1, afmd-1, cra-1, alh-12, hpr-9, mboa-3, akap-17A,
hars-1, nhr-104, cul-2, cox-5A, fbxa-69, dut-1, haf-6, fbxa-3, hpo-26, lin-28, sec-3, dyci-1, rnp-6, ints-4, wee-1.3, sup-1, rps-10, kup-1, set-16, pars-2, rps-3A, nhr-90, lpd-7, his-24, impt-1,
eat-16, smp-2, act-1, rga-2, ppk-3, got-1.2, hrg-3, hil-1, sip-1, lin-39, mrps-16, unc-50, pyk-1, mog-4, rps-4, rpb-8, eef-1G, aak-1, cct-1, let-858, rbm-3.2, crt-1, clic-1, cysl-2, pbs-2,
math-33, zfp-1, lin-46, epg-4, mnk-1, gsy-1, pdi-2, sod-4, ndx-6, gstk-1, nfyc-1, lin-9, mdt-19, otub-2, ugt-28, ceeh-1, algn-6, col-185, mtm-5, lpd-2, lmtr-3, tag-10, plp-2, cul-1, rnr-1,
sec-61.B, xbx-9, smg-1, pdi-3, rpl-24, pop-1, fbxa-77, kars-1, snfc-5, vha-9, tufm-1, rom-4, frm-10, srz-42, tag-325, daf-3, hsp-12.6, exo-1, srz-97, akt-2, eat-6

Transcription factor: nhr-129 (Nuclear Hormone Receptor family)
